tRNA metabolic process (GO:0006399)
Danio rerio, FishEnrichr library GO Biological Process 2018

Set type: genes annotated to a Gene Ontology biological process

Genes (10):
- dtd1 (D-aminoacyl-tRNA deacylase 1)
- polr3b (polymerase (RNA) III (DNA directed) polypeptide B)
- thg1l (tRNA-histidine guanylyltransferase 1-like)
- rpp30 (ribonuclease P/MRP 30 subunit)
- pop7 (POP7 homolog, ribonuclease P/MRP subunit)
- dtd2 (D-aminoacyl-tRNA deacylase 2)
- yars2 (tyrosyl-tRNA synthetase 2, mitochondrial)
- rpp21 (ribonuclease P subunit p21)
- pop1 (POP1 homolog, ribonuclease P/MRP subunit)
- trnt1 (tRNA nucleotidyl transferase, CCA-adding, 1)
